Organism: Candida parapsilosis CDC317
Source: Gene Ontology annotations
Aspect: molecular function
Evidence codes: IEA electronic annotation

Genes annotated directly (1):
- ESA1: enables, IEA

GO term: histone H3K4 acetyltransferase activity
Catalysis of the reaction: acetyl-CoA + histone H3 L-lysine (position 4) = CoA + histone H3 N6-acetyl-L-lysine (position 4).
Identifier: GO:0044016
Synonyms: histone acetylase activity (H3-K4 specific); histone acetyltransferase activity (H3-K4 specific); histone H3-K4 acetyltransferase activity; histone lysine N-acetyltransferase activity (H3-K4 specific)
Parent terms: is a histone H3 acetyltransferase activity
